TLR7 (toll like receptor 7)
Homo sapiens, TransmiR v3, literature

Activated microRNAs (1):
- hsa-mir-9: PMID 19289835
